TG(24:1(15Z)/22:5(7Z,10Z,13Z,16Z,19Z)/18:2(9Z,12Z))
Homo sapiens, Harmonizome dataset HMDB Metabolites of Enzymes

Link: http://www.hmdb.ca/metabolites/HMDB52350
Set type: metabolite
Association: protein-metabolite associations by manual literature curation
Measurement: association by literature curation

Genes (34):
- PNLIP (pancreatic lipase)
- APOC3 (apolipoprotein C3)
- CETP (cholesteryl ester transfer protein)
- PNLIPRP2 (pancreatic lipase related protein 2 (gene/pseudogene))
- CPT1A (carnitine palmitoyltransferase 1A)
- PNPLA4 (patatin like domain 4, phospholipase and triacylglycerol lipase)
- DGAT2 (diacylglycerol O-acyltransferase 2)
- LIPC (lipase C, hepatic type)
- APOA4 (apolipoprotein A4)
- P4HB (prolyl 4-hydroxylase subunit beta)
- APOA5 (apolipoprotein A5)
- SLC27A1 (solute carrier family 27 member 1)
- MOGAT3 (monoacylglycerol O-acyltransferase 3)
- MOGAT2 (monoacylglycerol O-acyltransferase 2)
- LIPG (lipase G, endothelial type)
- CES1 (carboxylesterase 1)
- DGAT1 (diacylglycerol O-acyltransferase 1)
- MTTP (microsomal triglyceride transfer protein)
- PLB1 (phospholipase B1)
- APOE (apolipoprotein E)
- CEL (carboxyl ester lipase)
- LIPF (lipase F, gastric type)
- APOA1 (apolipoprotein A1)
- MGLL (monoglyceride lipase)
- LIPE (lipase E, hormone sensitive type)
- MOGAT1 (monoacylglycerol O-acyltransferase 1)
- LIPA (lipase A, lysosomal acid type)
- CD36 (CD36 molecule (CD36 blood group))
- PNLIPRP1 (pancreatic lipase related protein 1)
- CPT2 (carnitine palmitoyltransferase 2)
- LPL (lipoprotein lipase)
- APOB (apolipoprotein B)
- CPT1B (carnitine palmitoyltransferase 1B)
- PNPLA3 (patatin like domain 3, 1-acylglycerol-3-phosphate O-acyltransferase)
